Organism: Homo sapiens
Source: DISEASES (Jensen lab), knowledge channel; confidence from 1 to 5

Genes annotated directly (1):
- CTSD (cathepsin D): confidence 5, MedlinePlus

Term: neuronal ceroid lipofuscinosis 10
A neuronal ceroid lipofuscinosis that has material basis in homozygous or compound heterozygous mutation in the CTSD gene on chromosome 11p15.
Identifier: DOID:0110725
Synonyms: cathepsin D deficiency; Ceroid Lipofuscinosis, Neuronal, Cathepsin D-Deficient; CLN10; congenital neuronal ceroid lipofuscinosis; CTSD-RELATED DISORDER; neuronal ceroid lipofuscinosis due to cathepsin D deficiency
Parent terms: is a autosomal recessive disease; is a neuronal ceroid lipofuscinosis
